mononeuropathy
Mus musculus, Alliance of Genome Resources disease annotations

A neuropathy that is characterized by damage to a single nerve, which results in loss of movement, sensation, or other function of that nerve.

Identifier: DOID:1188
Synonyms: mononeuropathies; mononeuropathy multiplex syndrome; mononeuropathy multiplex syndromes
Parent terms: is a peripheral nervous system disease; is a neuropathy
Child terms with annotated genes: mononeuritis (140)
Evidence codes: IEA electronic annotation

Associated genes (2):
- Gal (galanin and GMAP prepropeptide): marker via orthology, IEA based on Gal (Rno)
- Sh3tc2 (SH3 domain and tetratricopeptide repeats 2): implicated via orthology, IEA based on SH3TC2 (Hsa)

Further genes annotated to more specific terms (140):
- Abcc8 (ATP-binding cassette, sub-family C member 8)
- Abcc9 (ATP-binding cassette, sub-family C member 9)
- Agt (angiotensinogen)
- Akap12 (A kinase anchor protein 12)
- Amigo3 (adhesion molecule with Ig like domain 3)
- Apoa1 (apolipoprotein A-I)
- Apoe (apolipoprotein E)
- Bag1 (BCL2-associated athanogene 1)
- Bdkrb1 (bradykinin receptor, beta 1)
- Bdkrb2 (bradykinin receptor, beta 2)
- Bdnf (brain derived neurotrophic factor)
- Bloc1s2 (biogenesis of lysosomal organelles complex-1, subunit 2)
- C3 (complement component 3)
- Ca3 (carbonic anhydrase 3)
- Cacna1d (calcium channel, voltage-dependent, L type, alpha 1D subunit)
- Cacna1h (calcium channel, voltage-dependent, T type, alpha 1H subunit)
- Cacna1i (calcium channel, voltage-dependent, alpha 1I subunit)
- Capn1 (calpain 1)
- Capn2 (calpain 2)
- Casp12 (caspase 12)
- Casp3 (caspase 3)
- Casp7 (caspase 7)
- Casp8 (caspase 8)
- Cat (catalase)
- Cav1 (caveolin 1, caveolae protein)
- Ccl2 (C-C motif chemokine ligand 2)
- Ccl5 (C-C motif chemokine ligand 5)
- Cdkn1b (cyclin dependent kinase inhibitor 1B)
- Cers2 (ceramide synthase 2)
- Cnr2 (cannabinoid receptor 2)
- Comp (cartilage oligomeric matrix protein)
- Crcp (calcitonin gene-related peptide-receptor component protein)
- Creb1 (cAMP responsive element binding protein 1)
- Crh (corticotropin releasing hormone)
- Crlf2 (cytokine receptor-like factor 2)
- Cx3cr1 (C-X3-C motif chemokine receptor 1)
- Cyp11a1 (cytochrome P450, family 11, subfamily a, polypeptide 1)
- Cyp17a1 (cytochrome P450, family 17, subfamily a, polypeptide 1)
- Dbn1 (drebrin 1)
- Egfr (epidermal growth factor receptor)
- Elavl4 (ELAV like RNA binding protein 4)
- Erbb2 (erb-b2 receptor tyrosine kinase 2)
- Erbb3 (erb-b2 receptor tyrosine kinase 3)
- Erbb4 (erb-b2 receptor tyrosine kinase 4)
- Fas (Fas cell surface death receptor)
- Fgfr1 (fibroblast growth factor receptor 1)
- Fto (FTO alpha-ketoglutarate dependent dioxygenase)
- Fubp1 (far upstream element (FUSE) binding protein 1)
- Gc (vitamin D binding protein)
- Gch1 (GTP cyclohydrolase 1)
- Gdnf (glial cell line derived neurotrophic factor)
- Gfra1 (glial cell line derived neurotrophic factor family receptor alpha 1)
- Gfra3 (glial cell line derived neurotrophic factor family receptor alpha 3)
- Gpx3 (glutathione peroxidase 3)
- Grin1 (glutamate receptor, ionotropic, NMDA1 (zeta 1))
- Grin2b (glutamate receptor, ionotropic, NMDA2B (epsilon 2))
- Gsk3b (glycogen synthase kinase 3 beta)
- Hgf (hepatocyte growth factor)
- Hmgb1 (high mobility group box 1)
- Hmox1 (heme oxygenase 1)
- Hrh3 (histamine receptor H3)
- Hsd3b1 (hydroxy-delta-5-steroid dehydrogenase, 3 beta- and steroid delta-isomerase 1)
- Icam1 (intercellular adhesion molecule 1)
- Il10 (interleukin 10)
- Il1b (interleukin 1 beta)
- Il1rn (interleukin 1 receptor antagonist)
- Il6 (interleukin 6)
- Il6ra (interleukin 6 receptor, alpha)
- Jak1 (Janus kinase 1)
- Jam3 (junction adhesion molecule 3)
- Jun (Jun proto-oncogene, AP-1 transcription factor subunit)
- Kars1 (lysyl-tRNA synthetase 1)
- Kcnc4 (potassium voltage gated channel, Shaw-related subfamily, member 4)
- Kcnj11 (potassium inwardly rectifying channel, subfamily J, member 11)
- Kcnj8 (potassium inwardly-rectifying channel, subfamily J, member 8)
- Lamp2 (lysosomal-associated membrane protein 2)
- Lrp1 (low density lipoprotein receptor-related protein 1)
- Mag (myelin-associated glycoprotein)
- Map2 (microtubule-associated protein 2)
- Mc4r (melanocortin 4 receptor)
- Mmp9 (matrix metallopeptidase 9)
- Mpz (myelin protein zero)
- Mt1 (metallothionein 1)
- Mt2 (metallothionein 2)
- Mt3 (metallothionein 3)
- Mtor (mechanistic target of rapamycin kinase)
- Myh4 (myosin, heavy polypeptide 4, skeletal muscle)
- Nefh (neurofilament, heavy polypeptide)
- Nefl (neurofilament, light polypeptide)
- Nefm (neurofilament, medium polypeptide)
- Nf1 (neurofibromin 1)
- Nfkbia (nuclear factor of kappa light polypeptide gene enhancer in B cells inhibitor, alpha)
- Ngfr (nerve growth factor receptor (TNFR superfamily, member 16))
- Nlgn2 (neuroligin 2)
- Nlgn3 (neuroligin 3)
- Nmnat1 (nicotinamide nucleotide adenylyltransferase 1)
- Nos1ap (nitric oxide synthase 1 (neuronal) adaptor protein)
- Npy (neuropeptide Y)
- Nrg1 (neuregulin 1)
- Nts (neurotensin)
- Oprl1 (opioid receptor-like 1)
- Oprm1 (opioid receptor, mu 1)
- Pcna (proliferating cell nuclear antigen)
- Pcsk5 (proprotein convertase subtilisin/kexin type 5)
- Pdgfra (platelet derived growth factor receptor, alpha polypeptide)
- Pdgfrb (platelet derived growth factor receptor, beta polypeptide)
- Plat (plasminogen activator, tissue)
- Plau (plasminogen activator, urokinase)
- Pmp22 (peripheral myelin protein 22)
- Ppargc1a (peroxisome proliferative activated receptor, gamma, coactivator 1 alpha)
- Ptafr (platelet-activating factor receptor)
- Ptn (pleiotrophin)
- Qars1 (glutaminyl-tRNA synthetase 1)
- Ran (RAN, member RAS oncogene family)
- Ranbp1 (RAN binding protein 1)
- Rangap1 (RAN GTPase activating protein 1)
- Rchy1 (ring finger and CHY zinc finger domain containing 1)
- Reg3b (regenerating islet-derived 3 beta)
- Rgma (repulsive guidance molecule family member A)
- Rgs3 (regulator of G-protein signaling 3)
- Rgs4 (regulator of G-protein signaling 4)
- Rpsa (ribosomal protein SA)
- Scn10a (sodium channel, voltage-gated, type X, alpha)
- Serpine1 (serine (or cysteine) peptidase inhibitor, clade E, member 1)
- Serpinf1 (serine (or cysteine) peptidase inhibitor, clade F, member 1)
- Sigmar1 (sigma non-opioid intracellular receptor 1)
- Slc17a7 (solute carrier family 17 (sodium-dependent inorganic phosphate cotransporter), member 7)
- Slc17a8 (solute carrier family 17 (sodium-dependent inorganic phosphate cotransporter), member 8)
- Snw1 (SNW domain containing 1)
- Sod1 (superoxide dismutase 1, soluble)
- Sox2 (SRY (sex determining region Y)-box 2)
- Src (src proto-oncogene, non-receptor tyrosine kinase)
- Timp3 (tissue inhibitor of metalloproteinase 3)
- Tlr4 (toll-like receptor 4)
- Tnf (tumor necrosis factor)
- Tnfrsf1a (tumor necrosis factor receptor superfamily, member 1a)
- Tnfrsf1b (tumor necrosis factor receptor superfamily, member 1b)
- Trpv1 (transient receptor potential cation channel, subfamily V, member 1)
- Tslp (thymic stromal lymphopoietin)
- Ttr (transthyretin)
